Organism: Caenorhabditis elegans
Source: WormEnrichr library Anatomic Associations WormBase 2018
Set type: genes associated with an anatomical structure

Genes (18):
ace-3, ace-4, cfi-1, cho-1, daf-9, dop-6, egl-43, flp-21, flp-22, frpr-18, glr-5, lim-7, nlg-1, sox-2, unc-103, unc-17, unc-7, unc-9

Gene set: URA(WBbt:0005225)
